snRNA modification
Macaca mulatta, Gene Ontology annotations

The covalent alteration of one or more nucleotides within snRNA, resulting in a change in the properties of the snRNA.

Identifier: GO:0040031
Parent terms: is a RNA modification; is a snRNA processing
Child terms with annotated genes: snRNA pseudouridine synthesis (3); snRNA methylation (1); snRNA (adenine-N6)-methylation (2)
Aspect: biological process
Evidence codes: IBA biological aspect of ancestor; IEA electronic annotation

Genes annotated directly (1):
- MEPCE (methylphosphate capping enzyme): involved in, IBA; IEA

Further genes annotated to more specific terms (6):
- DKC1 (dyskerin pseudouridine synthase 1)
- LARP7 (La ribonucleoprotein 7, transcriptional regulator)
- METTL16 (methyltransferase 16, RNA N6-adenosine)
- METTL4 (methyltransferase 4, N6-adenosine)
- NHP2 (NHP2 ribonucleoprotein)
- NOP10 (NOP10 ribonucleoprotein)
